# atrial cardiac muscle cell to AV node cell communication by electrical coupling (GO:0086044)

Organism: Mus musculus
Source: miEAA, GO Annotations indirect mature

microRNAs (10):
- mmu-miR-144-3p
- mmu-miR-16-1-3p
- mmu-miR-466f-3p
- mmu-miR-466q
- mmu-miR-467f
- mmu-miR-503-3p
- mmu-miR-669c-3p
- mmu-miR-672-3p
- mmu-miR-7212-3p
- mmu-miR-8118
